Organism: Homo sapiens
Source: ChEA3, Enrichr query co-occurrence library
Content: the 300 genes that most often appear with the factor in gene lists submitted for enrichment analysis

Co-occurring genes (298):
NCOR2, PXDN, NCOA3, SMARCA4, PRRC2A, CIC, PLEC, SRCAP, SRRM2, BRD4, TRIM28, FASN, KHSRP, HOOK2, PRRC2B, PKN1, NFIC, TNRC18, ARID1A, DNPEP, SCRIB, POLR2A, ZMIZ1, KMT2B, CHERP,
PRR12, MRTFA, LMNA, PRKCSH, HHAT, NUMA1, TRAF3, RNASE12, POLR1G, ATXN2L, BCL9L, MTA1, AHDC1, ZBTB7A, DOT1L, TCF7L1, ZMIZ2, GATAD2A, MYBBP1A, RAVER1, BHLHE40, SCAF1, MYH9, HCFC1, ILF3,
NACC1, EIF4G1, BAZ2A, ZYX, GIT1, REXO1, PTBP1, NFIX, FLNA, HMGA1, LRIG1, EPN1, SETD1A, TNK2, EGR1, TCOF1, AHNAK, SPEN, CHD4, MYO18A, CHD3, TSC2, ATN1, EHMT2, ARHGDIA,
ACIN1, CTDSP2, MLF2, BAG6, FOXP4, SRRM1, LARP1, INTS1, FOXK1, KDM6B, JUN, MLLT1, ZMYND8, ZC3H4, MEF2D, RERE, MIDN, PDPK1, CREBBP, SMARCC2, TNS1, FBRSL1, JUND, NR5A1, DDR2,
SEC16A, PIP5K1C, HOOK1, JUNB, PML, TMPO, MED15, FSCN1, AURKB, RREB1, EHMT1, AGRN, ARHGEF2, TTYH3, CELSR1, HUWE1, ULK1, DLGAP4, ANKRD52, MINK1, BRD2, MARK2, FLNB, NIBAN2, LTBP4,
DBN1, TRRAP, EEF2, ACTN4, MKNK2, SBF1, UBTF, INF2, EPRS1, PLXNA1, CAPN15, HDAC7, MAP1S, GSE1, U2AF2, TLE3, RBM14, ACOD1, MAZ, MYO9B, PDLIM7, HNRNPUL1, PRNP, SFPQ, TNPO2,
RPTOR, CNOT12, MATR3, MKI67, RARA, NOTCH1, POGZ, HSPB1, WNK1, HNRNPU, SYMPK, FURIN, PTPRF, GNPDA1, PCNX3, ACTB, DNMT1, CHD6, EP400, SAFB, PAK4, ZFP36L1, MRPS12, KDM4B, UBAP2L,
NOL6, PHRF1, PLXNB2, CIZ1, ADNP, LENG8, ETF1, RFX1, MED16, VARS1, CACNA1A, SNRNP70, IRS2, IRF2BP2, MYO1E, TLN1, BCR, ITM2C, C1D, MBD3, SF3A2, PRRC2C, ZFHX3, IQSEC1, DIDO1,
MAP4, PALM, DAB2IP, PITRM1, SH3GL1, BCLAF1, ARID1B, FUS, SREBF1, CLSTN1, SAMD4B, PTPN23, MNT, JUP, DYNC1H1, SPTBN1, NOTCH3, SPTAN1, GTF2I, ANKRD11, SSBP4, PELP1, KMT2D, LMNB2, NUCLEOLIN,
BSG, AKAP8L, THRAP3, HNRNPL, TNS3, PPP1R9B, PPRC1, DDOST, DDX17, POLR1B, MACF1, KMT2A, CUX1, POMZP3, ACTN1, BAIAP2, GDF15, SLC9A1, SRRT, DHX8, AP3D1, CAMTA2, LASP1, FANCA, RNF44,
PCBP2, MAPK8IP3, MDC1, HSP90AB1, CDKN1A, NAV1, GNAS, UBR4, ATXN2, DGKZ, NCLN, MRPS7, HSP90AA1, ZFP36L2, SVIL, CTNND1, SAFB2, LMNB1, GNB2, STRN4, MBD6, SMTN, PGAP3, ZC3H3, HNRNPM,
UPF1, PTPRS, HSPA8, TUBB2A, SIPA1L3, TOP2A, GATAD2B, MARCKSL1, TSC22D4, NAV2, PIGQ, HNRNPH1, CHD7, GIGYF1, ARHGEF1, NAPSA, NCOR1, ZC3H18, MTSS2, ITPR3, DMWD, FBRS, CRTC1

Transcription factor: WIZ (WIZ zinc finger)
